Organism: Danio rerio
Source: Gene Ontology annotations
Aspect: molecular function
Evidence codes: IBA biological aspect of ancestor; IEA electronic annotation

Genes annotated directly (2):
- insra: enables, IEA
- igf1rb: enables, IBA

GO term: insulin receptor activity
Combining with insulin receptor ligand and transmitting the signal across the plasma membrane to initiate a change in cell activity.
Identifier: GO:0005009
Synonyms: insulin-activated receptor activity
Parent terms: is a transmembrane receptor protein tyrosine kinase activity; is a protein-hormone receptor activity
